# long-chain fatty acid transmembrane transporter activity

Organism: Mus musculus
Source: Gene Ontology annotations
Aspect: molecular function
Evidence codes: EXP inferred from experiment; IBA biological aspect of ancestor; IDA direct assay; IEA electronic annotation; IGI genetic interaction; IMP mutant phenotype; ISO sequence orthology; ISS sequence or structural similarity

Enables the transfer of a long-chain fatty acid from one side of a membrane to the other. A long-chain fatty acid has an aliphatic tail containing 13 to 22 carbons.

Genes annotated directly (19):
- Abcc1 (ATP-binding cassette, sub-family C member 1): enables, ISO; IEA
- Abcd1 (ATP-binding cassette, sub-family D member 1): enables, IGI with Abcd2 (part of fatty acid biosynthetic process) PMID:16223892; IGI with Abcd2 (part of fatty acid biosynthetic process; occurs in peroxisomal membrane) PMID:16223892; IEA; ISS; 2 more
- Abcd2 (ATP-binding cassette, sub-family D member 2): enables, IGI with Abcd1 (part of fatty acid biosynthetic process) PMID:16223892; IBA; IEA; ISO PMID:21145416
- Abcd3 (ATP-binding cassette, sub-family D member 3): enables, IEA; ISS; IBA; ISO
- Abcd4 (ATP-binding cassette, sub-family D member 4): enables, IBA
- Cd36 (CD36 molecule): enables, IEA; ISO
- Fabp1 (fatty acid binding protein 1, liver): enables, ISO
- Fabp2 (fatty acid binding protein 2, intestinal): enables, ISO; IEA
- Fabp3 (fatty acid binding protein 3, muscle and heart): enables, ISO; IEA
- Fabp4 (fatty acid binding protein 4, adipocyte): enables, IDA PMID:12077340
- Fabp5 (fatty acid binding protein 5, epidermal): enables, IEA; ISO
- Mfsd2a (MFSD2 lysolipid transporter A, lysophospholipid): enables, IMP (has input docosahexaenoic acid; occurs in camera-type eye; has input docosahexaenoic acid; occurs in brain) PMID:27008858; IMP (happens during neonate stage; causally upstream of brain development; occurs in endothelial blood brain barrier; has input docosahexaenoic acid) PMID:30074985; IEA; ISO
- Slc27a1 (solute carrier family 27 (fatty acid transporter), member 1): enables, IBA; IEA; ISO
- Slc27a2 (solute carrier family 27 (fatty acid transporter), member 2): enables, IDA PMID:15699031; IMP PMID:20530735; IBA; IEA; 1 more
- Slc27a4 (solute carrier family 27 (fatty acid transporter), member 4): enables, IBA; IEA; ISO
- Slc27a5 (solute carrier family 27 (fatty acid transporter), member 5): enables, IBA; IEA; ISO
- Slc27a6 (solute carrier family 27 (fatty acid transporter), member 6): enables, IBA; IEA
- Slc2a1 (solute carrier family 2 (facilitated glucose transporter), member 1): enables, IEA; ISO
- Ucp2 (uncoupling protein 2 (mitochondrial, proton carrier)): enables, EXP PMID:25127353

Identifier: GO:0005324
Parent terms: is a fatty acid transmembrane transporter activity
Child terms with annotated genes: oleate transmembrane transporter activity (2)
